Transcription factor: ATF2 (activating transcription factor 2)
Species: Homo sapiens
Database: ChEA3 tissue library, lung
Content: genes co-expressed with the factor in samples of this tissue

Co-expressed genes (300):
FOXN2, SP3, RLF, TENT2, MARCHF7, KLHL28, CCNT2, MORC3, FGFR1OP2, PUM1, RNF38, HNRNPLL, CCSER2, AGTPBP1, ZNF654, CREB1, GPBP1, CENPC, WDR33, SAMTOR, SF3B1, TANK, CGGBP1, HELZ, GNA13,
HBP1, CDC73, ZNF800, ZCCHC7, RAB8B, ZBTB1, PIBF1, ABI1, CDC42SE2, AFTPH, PTPN4, KMT2E, DCP2, KDM4C, ZNF292, MKLN1, SIAH2, ELF1, PNRC2, USP37, PPP3CC, UHRF2, RCOR3, CEP85L, STK4,
CAPN7, LTN1, WAPL, PHF3, SMG1P2, ZNF644, SLC71A1, CDK17, PPP1R21, BLTP3B, KDM5A, STXBP3, KCNA3, GORAB, GPBP1L1, ERCC6L2, CRKL, UBE2D3, PHF20, RP11-277P12.6, CYTIP, IKZF5, BRAF, RSBN1, RAPGEF6,
PNRC1, MYNN, PLEKHF2, MIER1, RASGRP1, CRLF3, FOXJ3, UGP2, ARHGEF3, FBXO34, PDS5B, PLCL2, RORA, MYSM1, RETREG3, NFATC2, SUPT20H, PHIP, ZNF678, VPS37A, MOB1A, RBM39, RP11-213G2.3, PTGER4, TOPORS,
CEP350, ELMO2, EML4, NCOR1, LATS1, SHOC2, MSL2, SP4, TUT7, PPP4R3B, STAG1, RASA2, MGAT4A, ZNRF2, MAPK14, FBXO42, ZBTB11, KLHL24, ZNF207, ZNF14, CEPT1, TRAPPC10, CREBRF, C21orf91, PRKCH,
ZNF451, CBLL1, ITSN2, ARB2A, LUC7L2, THOC2, SGMS1, RNF19A, CCNH, ADORA2A, NOTCH2NLA, P2RY10, TTC21B, ATE1, TRIM23, PRKACB, LCORL, DNAJB14, GGNBP2, FOXO1, CEP57, ZNF420, PPP1R12A, NCOA2, CWF19L2,
EVI2A, RP11-244H3.4, SRBD1, DENND1B, TAP1, CCDC117, MAT2B, REV1, ZNF627, PPM1B, ATF7IP, COG5, RP11-437B10.1, FAM13B, ZNF236, HERPUD2, PCGF5, BORCS5, GNG2, PIK3CG, NR3C1, PNPLA8, ANKRD12, BTAF1, CD96,
JAK1, CWC22, ZNF460, CCDC7, AL513412.1, ZNF410, RBM15, C2orf69, LRRC8C, ITPKB, ETNK1, SMG1P3, LNPEP, PRDM2, BIRC2, SETX, SOS2, RBM33, FBXL5, STIM2, KDM3A, GABPB1, ZNF140, KLF3, ZNF767P,
MBNL1, R3HCC1L, DNAJB9, SIK3, ARRDC3, ARAP2, SACM1L, KLRC3, TIA1, GBP2, ITM2A, AC125232.1, FYN, AUH, CSNK1G3, RNF34, C3orf38, ERAP1, IL12RB2, ZNF254, HECA, ANKHD1, LCP1, BBX, CBLB,
EXOC4, WDFY1, MAP3K1, XRN1, ZNF586, SLF1, HNRNPC, MAP3K2, PBX4, TRAF6, ATXN1, WIPF1, TOMM20P2, SRRM1, RP11-23J18.1, INVS, WTAP, RNF2, PPIG, ARHGAP25, TRGV7, ZNF25, ANKRD36, USPL1, RAB28,
SNRK, PPIL4, DMTF1, DRAM2, ANKRD36B, RP11-705C15.2, CAPZA1, PIM1, LYST, CDC14A, CLEC2B, DCUN1D1, IKZF1, KDM7A, FAM76B, KBTBD2, FBXL3, TAS2R18P, CD53, OFD1, BTG1, CYFIP2, SESN1, ADPRM, MAPRE2,
PDE7A, CNTRL, ZNF394, SEC24B, HMGN4, PRDM1, STK17A, ATRX, KDM6A, SCYL2, SKAP1, BACH1, RP11-61L23.2, PIK3R1, ATAD1, RBL2, ZHX2, RMND5A, PRKCQ, PJA2, BRWD1, CCDC186, USP15, WASHC4, SLC2A3
